# RNA transport

Organism: Homo sapiens
Source: Harmonizome dataset GO Biological Process Annotations 2023
Set type: biological process
Association: gene-biological process associations from curated gene annotations
Measurement: association by literature curation

The directed movement of RNA, ribonucleic acids, into, out of or within a cell, or between cells, by means of some agent such as a transporter or pore. (Gene Ontology, GO_0050658)

Genes (40):
- ALYREF (Aly/REF export factor)
- ATXN2 (ataxin 2)
- CKAP5 (cytoskeleton associated protein 5)
- DDX39A (DExD-box helicase 39A)
- DDX39B (DExD-box helicase 39B)
- FLOT1 (flotillin 1)
- FMR1 (fragile X messenger ribonucleoprotein 1)
- HNRNPA1 (heterogeneous nuclear ribonucleoprotein A1)
- HNRNPA2B1 (heterogeneous nuclear ribonucleoprotein A2/B1)
- KIF5C (kinesin family member 5C)
- KPNB1 (karyopherin subunit beta 1)
- NOL3 (nucleolar protein 3)
- NPAP1 (nuclear pore associated protein 1)
- NUP153 (nucleoporin 153)
- NUP155 (nucleoporin 155)
- NUP188 (nucleoporin 188)
- NUP214 (nucleoporin 214)
- NUP62 (nucleoporin 62)
- NUP98 (nucleoporin 98 and 96 precursor)
- NXF2 (nuclear RNA export factor 2)
- NXF5 (nuclear RNA export factor 5)
- PEG10 (paternally expressed 10)
- POM121 (POM121 transmembrane nucleoporin)
- POM121B (POM121 transmembrane nucleoporin B (pseudogene))
- POM121C (POM121 transmembrane nucleoporin C)
- POM121L2 (POM121 transmembrane nucleoporin like 2)
- RAE1 (ribonucleic acid export 1)
- RBFOX1 (RNA binding fox-1 homolog 1)
- RFTN1 (raftlin, lipid raft linker 1)
- RTRAF (RNA transcription, translation and transport factor)
- SIDT2 (SID1 transmembrane family member 2)
- SLBP (stem-loop histone mRNA binding protein)
- SNUPN (snurportin 1)
- TGFBR2 (transforming growth factor beta receptor 2)
- TPR (translocated promoter region, nuclear basket protein)
- TST (thiosulfate sulfurtransferase)
- XPO5 (exportin 5)
- YBX1 (Y-box binding protein 1)
- ZFP36 (ZFP36 zinc finger CCCH-type)
- ZFP36L1 (ZFP36 like 1 zinc finger CCCH-type)

Link: http://amigo.geneontology.org/amigo/term/GO_0050658
